Set: p0016
Species: Homo sapiens
Database: Harmonizome dataset GeneRIF Biological Term Annotations
Set type: biological term
Association: gene-biological term associations from literature-supported statements describing functions of genes
Measurement: association by literature curation

Genes (7):
- DRD3 (dopamine receptor D3)
- GNB3 (G protein subunit beta 3)
- HLA-C (major histocompatibility complex, class I, C)
- IL6 (interleukin 6)
- SLC6A4 (solute carrier family 6 member 4)
- TACSTD2 (tumor associated calcium signal transducer 2)
- UCP2 (uncoupling protein 2)
